# NOT3

Organism: Saccharomyces cerevisiae
Source: YeastEnrichr library PPI Hubs BioGRID 2018
Set type: interaction partners of the named gene

Genes (86):
TMA108, NUP57, CDC36, NUM1, NST1, PDC1, KEL2, KSS1, WHI4, MMS22, YRA1, SMY1, WHI3, CAF40, TMA46, MYO2, MEK1, NIP100, RPL40A, LSM5, YJL113W, HOB2, NDL1, SPT15, RPL16A,
PAT1, MFT1, KOG1, YKE2, YPL216W, RPC82, CDC3, ZIP1, DHH1, CCR4, BUD27, MPD2, TPK2, AME1, SLK19, MPS2, PUF2, SPC105, MAD1, KIN3, YLR031W, LSM2, HSL1, NNF2, CBK1,
AHA1, RIM1, DAD2, GTA1, TUP1, POP2, SAM1, SPC72, GTB1, FAS2, TSC11, CDC39, MOT2, EGD1, TAF1, RPB4, ISW1, SNF7, CHM7, ASC1, RUD3, TAF13, DSN1, LAM4, TIP20,
SSB2, CPR7, CSE4, NTR2, HDA2, RPT5, STP22, CNM67, RCK2, GIM4, NOT5
